Organism: Mus musculus
Source: Alliance of Genome Resources curated wild-type expression
Aspect: anatomical structure

Genes expressed here (14):
- Armh4 (armadillo-like helical domain containing 4): (TS12, RNA in situ) PMID:31655130
- Gata4 (GATA binding protein 4): (TS15, RNA in situ) PMID:16556914; (TS13, RNA in situ) PMID:18400219
- Gata6 (GATA binding protein 6): (TS13, RNA in situ) PMID:18400219
- Hand1 (heart and neural crest derivatives expressed 1): (TS12, RNA in situ) PMID:40920635
- Isl1 (ISL1 transcription factor, LIM/homeodomain): (TS13, RT-PCR) PMID:21931855
- Mef2c (myocyte enhancer factor 2C): (TS12, RNA in situ) PMID:40920635
- Meis1 (Meis homeobox 1): (TS13, RNA in situ) PMID:26411676; (TS15, RNA in situ) PMID:26411676
- Myl7 (myosin, light polypeptide 7, regulatory): (TS13, RNA in situ) PMID:29700121
- Nkx2-5 (NK2 homeobox 5): (TS13, RT-PCR) PMID:21931855; (TS15, RNA in situ) PMID:26411676; 2 more
- Pias1 (protein inhibitor of activated STAT 1): (TS13, RT-PCR) PMID:21931855
- Pias2 (protein inhibitor of activated STAT 2): (TS13, RT-PCR) PMID:21931855
- Pias4 (protein inhibitor of activated STAT 4): (TS13, RT-PCR) PMID:21931855
- Sumo1 (small ubiquitin-like modifier 1): (TS13, RT-PCR) PMID:21931855
- Tbx5 (T-box 5): (TS13, RNA in situ) PMID:18400219

Structure: primary heart field
Identifier: EMAPA:37993
Parent terms: part of heart; part of cardiogenic splanchnic mesoderm
